Organism: Mus musculus
Source: miEAA, GO Annotations indirect mature

microRNAs (86):
mmu-miR-466i-3p, mmu-miR-882, mmu-miR-429-3p, mmu-miR-467g, mmu-miR-758-3p, mmu-let-7b-5p, mmu-miR-466i-5p, mmu-miR-27b-3p, mmu-miR-497a-5p, mmu-miR-466q, mmu-miR-181a-5p, mmu-miR-106b-5p, mmu-miR-362-3p, mmu-miR-185-5p, mmu-miR-466e-3p, mmu-miR-381-3p, mmu-miR-669f-3p, mmu-miR-155-5p, mmu-miR-31-5p, mmu-miR-466o-3p, mmu-miR-324-3p, mmu-miR-15a-5p, mmu-miR-26a-5p, mmu-miR-136-5p, mmu-miR-466d-5p,
mmu-miR-297b-3p, mmu-miR-466l-3p, mmu-miR-466p-5p, mmu-miR-449a-5p, mmu-miR-692, mmu-miR-466f-3p, mmu-miR-17-5p, mmu-miR-20a-5p, mmu-miR-3971, mmu-miR-223-3p, mmu-miR-466m-3p, mmu-miR-376b-3p, mmu-miR-5101, mmu-miR-466a-5p, mmu-miR-24-3p, mmu-miR-329-3p, mmu-miR-1192, mmu-miR-503-5p, mmu-miR-669m-3p, mmu-miR-466n-3p, mmu-miR-5125, mmu-miR-9-5p, mmu-miR-466e-5p, mmu-miR-188-3p, mmu-miR-1904,
mmu-miR-93-5p, mmu-miR-124-3p, mmu-miR-327, mmu-miR-425-5p, mmu-miR-3473a, mmu-miR-297a-5p, mmu-miR-466k, mmu-miR-7a-1-3p, mmu-miR-876-5p, mmu-miR-3098-3p, mmu-miR-210-3p, mmu-miR-338-5p, mmu-miR-466l-5p, mmu-miR-466a-3p, mmu-miR-34a-5p, mmu-miR-1187, mmu-miR-204-5p, mmu-miR-362-5p, mmu-miR-146b-5p, mmu-miR-340-5p, mmu-miR-467f, mmu-miR-1927, mmu-miR-741-3p, mmu-miR-195a-5p, mmu-miR-495-3p,
mmu-miR-7a-2-3p, mmu-miR-106a-5p, mmu-miR-466d-3p, mmu-miR-30e-5p, mmu-miR-16-5p, mmu-miR-203-3p, mmu-miR-378a-3p, mmu-miR-20b-5p, mmu-miR-539-3p, mmu-miR-3105-3p, mmu-miR-3057-3p

microRNA set: B cell receptor signaling pathway (GO:0050853)
